Disease: Bradycardia
Species: Homo sapiens
Database: DisGeNET, curated associations
UMLS: C0428977
Class: Finding

Associated genes (26):
- TAC1 (tachykinin precursor 1): score 0.50; CTD; 2 papers
- CACNA1D (calcium voltage-gated channel subunit alpha1 D): score 0.40; CTD; 1 papers
- ADORA1 (adenosine A1 receptor): score 0.30; CTD; 1 papers
- AGT (angiotensinogen): score 0.30; CTD; 1 papers
- CHRM2 (cholinergic receptor muscarinic 2): score 0.30; CTD; 1 papers
- CRH (corticotropin releasing hormone): score 0.30; CTD; 1 papers
- CYP1A1 (cytochrome P450 family 1 subfamily A member 1): score 0.30; CTD; 1 papers
- CYP2D6 (cytochrome P450 family 2 subfamily D member 6 (gene/pseudogene)): score 0.30; CTD; 1 papers
- DRD2 (dopamine receptor D2): score 0.30; CTD; 2 papers
- EDN1 (endothelin 1): score 0.30; CTD; 2 papers
- EDN2 (endothelin 2): score 0.30; CTD; 1 papers
- EDN3 (endothelin 3): score 0.30; CTD; 1 papers
- GCG (glucagon): score 0.30; CTD; 5 papers
- GNAI2 (G protein subunit alpha i2): score 0.30; CTD; 1 papers
- GNRH1 (gonadotropin releasing hormone 1): score 0.30; CTD; 1 papers
- HTR1A (5-hydroxytryptamine receptor 1A): score 0.30; CTD; 1 papers
- KNG1 (kininogen 1): score 0.30; CTD; 1 papers
- LHB (luteinizing hormone subunit beta): score 0.30; CTD; 1 papers
- NTS (neurotensin): score 0.30; CTD; 1 papers
- PDYN (prodynorphin): score 0.30; CTD; 3 papers
- POMC (proopiomelanocortin): score 0.30; CTD; 3 papers
- PRL (prolactin): score 0.30; CTD; 1 papers
- TACR1 (tachykinin receptor 1): score 0.30; CTD; 1 papers
- TRH (thyrotropin releasing hormone): score 0.30; CTD; 2 papers
- UTS2 (urotensin 2): score 0.30; CTD; 1 papers
- NISCH (nischarin): score 0.30; CTD; 1 papers
